# cell adhesion (GO:0007155) (part 1 of 2)

Organism: Homo sapiens
Source: miEAA, GO Annotations indirect mature

microRNAs (1766):
hsa-miR-3122, hsa-miR-6873-5p, hsa-miR-875-5p, hsa-miR-1255a, hsa-miR-4263, hsa-miR-7161-5p, hsa-miR-548e-3p, hsa-miR-4662a-5p, hsa-miR-6799-5p, hsa-miR-146a-3p, hsa-miR-218-2-3p, hsa-miR-3672, hsa-miR-4653-5p, hsa-miR-3689a-3p, hsa-miR-3909, hsa-miR-568, hsa-miR-4328, hsa-miR-630, hsa-miR-4665-5p, hsa-miR-3134, hsa-miR-586, hsa-miR-4539, hsa-miR-1323, hsa-miR-6809-5p, hsa-miR-518b,
hsa-miR-5092, hsa-miR-32-5p, hsa-miR-6739-5p, hsa-miR-1250-3p, hsa-miR-4311, hsa-miR-544b, hsa-miR-6819-3p, hsa-miR-3650, hsa-miR-4676-3p, hsa-miR-591, hsa-miR-6884-3p, hsa-miR-6861-5p, hsa-miR-3157-3p, hsa-miR-3613-3p, hsa-miR-548ai, hsa-miR-154-3p, hsa-miR-33b-5p, hsa-miR-4706, hsa-miR-3136-5p, hsa-miR-3197, hsa-miR-487a-5p, hsa-miR-4668-5p, hsa-miR-3619-5p, hsa-miR-765, hsa-miR-130a-5p,
hsa-miR-7843-3p, hsa-miR-6845-3p, hsa-miR-4436b-3p, hsa-miR-5001-5p, hsa-miR-4644, hsa-miR-3622a-3p, hsa-miR-6870-5p, hsa-miR-615-3p, hsa-miR-6808-5p, hsa-miR-455-3p, hsa-miR-3977, hsa-miR-4428, hsa-miR-5590-3p, hsa-miR-6765-5p, hsa-miR-6876-5p, hsa-miR-4723-5p, hsa-miR-6813-5p, hsa-miR-548e-5p, hsa-miR-4283, hsa-miR-548at-3p, hsa-miR-155-3p, hsa-miR-370-3p, hsa-miR-4728-5p, hsa-miR-302b-3p, hsa-miR-7850-5p,
hsa-miR-195-3p, hsa-miR-20a-3p, hsa-miR-6878-3p, hsa-miR-2114-5p, hsa-miR-188-5p, hsa-miR-495-3p, hsa-miR-3675-5p, hsa-miR-4503, hsa-miR-301b-3p, hsa-miR-4799-5p, hsa-miR-1236-3p, hsa-miR-7110-5p, hsa-miR-374c-5p, hsa-miR-6726-5p, hsa-miR-4736, hsa-miR-188-3p, hsa-miR-548as-3p, hsa-miR-1185-5p, hsa-miR-4326, hsa-miR-7152-3p, hsa-miR-6766-5p, hsa-miR-15a-5p, hsa-miR-887-5p, hsa-miR-4694-5p, hsa-miR-6882-5p,
hsa-miR-133a-3p, hsa-miR-6783-5p, hsa-miR-3180-5p, hsa-miR-6832-3p, hsa-miR-335-5p, hsa-miR-298, hsa-miR-432-3p, hsa-miR-519d-5p, hsa-miR-3145-5p, hsa-miR-629-3p, hsa-miR-548aq-5p, hsa-miR-4276, hsa-miR-548ah-5p, hsa-miR-7152-5p, hsa-miR-4692, hsa-miR-4701-5p, hsa-miR-5187-5p, hsa-miR-384, hsa-miR-4433b-3p, hsa-miR-4446-5p, hsa-miR-942-5p, hsa-miR-100-3p, hsa-miR-181b-5p, hsa-miR-4772-3p, hsa-miR-637,
hsa-miR-3622b-5p, hsa-miR-582-5p, hsa-miR-1-5p, hsa-miR-4289, hsa-miR-301a-3p, hsa-miR-1915-3p, hsa-miR-5584-5p, hsa-miR-570-5p, hsa-miR-656-5p, hsa-miR-6516-5p, hsa-miR-192-5p, hsa-miR-6875-3p, hsa-miR-5682, hsa-miR-3916, hsa-miR-4741, hsa-miR-20b-5p, hsa-miR-4755-5p, hsa-miR-203a-3p, hsa-miR-6715b-5p, hsa-miR-381-3p, hsa-miR-4738-3p, hsa-miR-1306-5p, hsa-miR-661, hsa-miR-6864-5p, hsa-miR-6126,
hsa-miR-6782-3p, hsa-miR-340-5p, hsa-miR-486-5p, hsa-miR-548u, hsa-miR-6732-3p, hsa-miR-222-3p, hsa-miR-194-3p, hsa-miR-616-5p, hsa-miR-548s, hsa-miR-4499, hsa-miR-4480, hsa-miR-4733-3p, hsa-miR-3144-5p, hsa-miR-1292-3p, hsa-miR-216b-5p, hsa-miR-548ak, hsa-miR-324-5p, hsa-miR-3677-5p, hsa-miR-657, hsa-miR-4793-3p, hsa-miR-518e-3p, hsa-miR-1914-5p, hsa-miR-378g, hsa-miR-1285-3p, hsa-miR-135a-5p,
hsa-miR-4719, hsa-miR-3161, hsa-miR-6790-3p, hsa-miR-4804-3p, hsa-miR-577, hsa-miR-4306, hsa-miR-527, hsa-miR-410-3p, hsa-miR-767-5p, hsa-miR-4694-3p, hsa-miR-6867-5p, hsa-miR-3156-5p, hsa-miR-4704-3p, hsa-miR-5691, hsa-miR-190a-5p, hsa-miR-7-5p, hsa-miR-6733-3p, hsa-miR-4520-2-3p, hsa-miR-30e-3p, hsa-miR-5696, hsa-miR-6827-5p, hsa-miR-3132, hsa-miR-4632-5p, hsa-miR-4316, hsa-miR-1208,
hsa-miR-3143, hsa-miR-6502-3p, hsa-miR-6748-3p, hsa-miR-653-5p, hsa-miR-33a-5p, hsa-miR-7162-5p, hsa-miR-578, hsa-miR-483-5p, hsa-miR-3529-3p, hsa-miR-6846-5p, hsa-miR-4664-5p, hsa-miR-671-5p, hsa-miR-3190-5p, hsa-miR-5197-5p, hsa-miR-4643, hsa-miR-4707-5p, hsa-miR-4325, hsa-miR-7847-3p, hsa-miR-6879-5p, hsa-miR-548ap-3p, hsa-miR-4797-5p, hsa-miR-4656, hsa-miR-501-3p, hsa-miR-6811-5p, hsa-miR-141-3p,
hsa-miR-101-3p, hsa-miR-383-3p, hsa-miR-520c-3p, hsa-miR-3666, hsa-miR-200a-5p, hsa-miR-7111-3p, hsa-miR-1287-3p, hsa-miR-6810-3p, hsa-miR-4299, hsa-miR-877-3p, hsa-miR-4751, hsa-miR-1288-5p, hsa-miR-374a-3p, hsa-miR-514a-3p, hsa-miR-5002-5p, hsa-miR-3194-3p, hsa-miR-5698, hsa-miR-4493, hsa-miR-1292-5p, hsa-miR-562, hsa-miR-1256, hsa-miR-608, hsa-miR-9-5p, hsa-miR-1910-3p, hsa-miR-548a-3p,
hsa-miR-6856-3p, hsa-miR-4683, hsa-miR-891a-3p, hsa-miR-8060, hsa-miR-4756-5p, hsa-miR-2278, hsa-miR-8089, hsa-miR-1908-5p, hsa-miR-1257, hsa-miR-148a-5p, hsa-miR-3145-3p, hsa-miR-193a-3p, hsa-miR-5580-3p, hsa-miR-640, hsa-miR-200a-3p, hsa-miR-665, hsa-miR-4672, hsa-miR-4531, hsa-miR-302c-5p, hsa-miR-588, hsa-miR-27b-5p, hsa-miR-4724-3p, hsa-miR-6791-3p, hsa-miR-4511, hsa-miR-6070,
hsa-miR-2467-5p, hsa-miR-9500, hsa-miR-378a-5p, hsa-miR-3685, hsa-miR-6853-3p, hsa-miR-6083, hsa-miR-29a-5p, hsa-miR-7113-3p, hsa-miR-7109-5p, hsa-miR-148b-3p, hsa-miR-4521, hsa-miR-3131, hsa-miR-6874-5p, hsa-miR-122-3p, hsa-miR-3202, hsa-miR-4725-3p, hsa-miR-6754-5p, hsa-miR-624-3p, hsa-miR-339-5p, hsa-miR-3120-5p, hsa-miR-125a-5p, hsa-miR-4254, hsa-miR-548au-5p, hsa-miR-744-3p, hsa-miR-548aa,
hsa-miR-3686, hsa-miR-4690-5p, hsa-miR-6754-3p, hsa-miR-4791, hsa-miR-892c-3p, hsa-miR-411-5p, hsa-miR-548at-5p, hsa-miR-3919, hsa-miR-6865-3p, hsa-miR-636, hsa-miR-548w, hsa-miR-5007-5p, hsa-miR-6071, hsa-miR-5692c, hsa-miR-30c-5p, hsa-miR-98-5p, hsa-miR-122-5p, hsa-miR-4781-3p, hsa-miR-4536-5p, hsa-miR-5693, hsa-let-7c-5p, hsa-miR-6721-5p, hsa-miR-603, hsa-miR-3667-3p, hsa-miR-3678-3p,
hsa-miR-2115-3p, hsa-miR-3119, hsa-miR-939-3p, hsa-miR-5001-3p, hsa-miR-6780a-3p, hsa-miR-6090, hsa-miR-92a-2-5p, hsa-miR-3129-5p, hsa-miR-6777-3p, hsa-miR-450a-1-3p, hsa-miR-23b-5p, hsa-miR-4717-5p, hsa-miR-8084, hsa-miR-1293, hsa-miR-6803-5p, hsa-miR-3124-3p, hsa-miR-6741-5p, hsa-miR-140-3p, hsa-miR-3180, hsa-miR-510-5p, hsa-miR-6842-5p, hsa-miR-93-3p, hsa-miR-125b-2-3p, hsa-miR-3689c, hsa-miR-223-3p,
hsa-miR-6819-5p, hsa-miR-6795-3p, hsa-miR-3183, hsa-miR-1273h-5p, hsa-miR-8068, hsa-miR-3182, hsa-miR-4756-3p, hsa-miR-1304-5p, hsa-miR-494-3p, hsa-miR-489-5p, hsa-miR-5089-5p, hsa-miR-4794, hsa-miR-302f, hsa-miR-30b-5p, hsa-miR-136-5p, hsa-miR-6793-3p, hsa-miR-377-3p, hsa-miR-4485-5p, hsa-miR-197-3p, hsa-miR-1238-3p, hsa-miR-3196, hsa-miR-376b-5p, hsa-miR-4645-5p, hsa-miR-4455, hsa-miR-7159-3p,
hsa-miR-921, hsa-miR-22-5p, hsa-miR-513b-5p, hsa-miR-4292, hsa-miR-23a-3p, hsa-miR-4668-3p, hsa-miR-107, hsa-miR-6894-5p, hsa-miR-4715-5p, hsa-miR-449a, hsa-miR-6838-5p, hsa-let-7a-3p, hsa-miR-1237-3p, hsa-miR-3185, hsa-miR-4469, hsa-miR-4314, hsa-miR-139-3p, hsa-miR-5089-3p, hsa-miR-4507, hsa-miR-3167, hsa-miR-6849-5p, hsa-miR-4443, hsa-miR-3913-3p, hsa-miR-6768-5p, hsa-miR-1182,
hsa-miR-129-5p, hsa-miR-552-5p, hsa-miR-504-5p, hsa-miR-6835-5p, hsa-miR-6752-3p, hsa-miR-4649-5p, hsa-miR-3074-5p, hsa-miR-4466, hsa-miR-4675, hsa-miR-6807-5p, hsa-miR-3117-5p, hsa-miR-215-5p, hsa-miR-4676-5p, hsa-miR-3529-5p, hsa-miR-5688, hsa-miR-6507-5p, hsa-miR-6780b-5p, hsa-miR-579-3p, hsa-miR-3689a-5p, hsa-miR-4740-3p, hsa-miR-6722-5p, hsa-miR-589-3p, hsa-miR-4707-3p, hsa-miR-4655-3p, hsa-miR-186-5p,
hsa-miR-4519, hsa-miR-185-3p, hsa-miR-1234-3p, hsa-miR-6821-5p, hsa-miR-19a-5p, hsa-miR-204-5p, hsa-miR-4472, hsa-miR-5787, hsa-miR-138-5p, hsa-miR-98-3p, hsa-miR-5196-5p, hsa-miR-4749-5p, hsa-miR-452-5p, hsa-miR-331-3p, hsa-miR-181c-5p, hsa-miR-132-3p, hsa-miR-3675-3p, hsa-miR-374a-5p, hsa-miR-7-2-3p, hsa-miR-4471, hsa-miR-342-5p, hsa-miR-519a-3p, hsa-miR-6830-3p, hsa-miR-627-3p, hsa-miR-203a-5p,
hsa-miR-6866-3p, hsa-miR-449b-5p, hsa-miR-548ag, hsa-miR-1277-5p, hsa-miR-6736-3p, hsa-miR-6809-3p, hsa-miR-1183, hsa-miR-548ar-5p, hsa-miR-4787-5p, hsa-miR-4470, hsa-miR-3689e, hsa-miR-376b-3p, hsa-miR-362-3p, hsa-miR-4765, hsa-miR-5189-5p, hsa-miR-600, hsa-miR-548z, hsa-miR-4252, hsa-miR-4745-5p, hsa-miR-503-5p, hsa-miR-30a-5p, hsa-miR-26b-5p, hsa-miR-6795-5p, hsa-miR-6132, hsa-miR-6873-3p,
hsa-miR-1-3p, hsa-miR-3065-3p, hsa-miR-4635, hsa-miR-607, hsa-miR-518a-5p, hsa-miR-6752-5p, hsa-miR-1233-5p, hsa-miR-433-3p, hsa-miR-4476, hsa-miR-513a-3p, hsa-miR-3173-3p, hsa-miR-181b-2-3p, hsa-miR-3910, hsa-miR-211-3p, hsa-miR-3150b-3p, hsa-miR-4637, hsa-miR-124-3p, hsa-miR-3663-3p, hsa-miR-3127-5p, hsa-miR-590-5p, hsa-miR-548n, hsa-miR-6811-3p, hsa-miR-4429, hsa-miR-7161-3p, hsa-miR-4727-3p,
hsa-miR-6511b-5p, hsa-miR-4722-3p, hsa-miR-1224-3p, hsa-miR-892b, hsa-miR-6858-5p, hsa-miR-4441, hsa-miR-7154-5p, hsa-let-7e-5p, hsa-miR-5006-3p, hsa-miR-1343-3p, hsa-miR-5003-3p, hsa-miR-4504, hsa-miR-224-5p, hsa-miR-3128, hsa-miR-548h-5p, hsa-miR-543, hsa-miR-320b, hsa-miR-559, hsa-miR-4482-5p, hsa-miR-6792-5p, hsa-miR-5701, hsa-miR-3689b-3p, hsa-miR-30b-3p, hsa-miR-4447, hsa-miR-4272,
hsa-miR-425-5p, hsa-miR-1178-3p, hsa-miR-496, hsa-miR-1468-3p, hsa-miR-6720-5p, hsa-miR-448, hsa-miR-4259, hsa-miR-4673, hsa-miR-302e, hsa-miR-4434, hsa-miR-4505, hsa-miR-4735-3p, hsa-miR-219a-5p, hsa-miR-6748-5p, hsa-miR-4782-3p, hsa-miR-6735-5p, hsa-miR-3166, hsa-miR-203b-5p, hsa-miR-520e-3p, hsa-miR-4444, hsa-miR-6830-5p, hsa-miR-5088-5p, hsa-miR-5010-5p, hsa-miR-4282, hsa-miR-4438,
hsa-miR-6794-5p, hsa-miR-3689d, hsa-miR-550a-5p, hsa-miR-4465, hsa-miR-8081, hsa-miR-6124, hsa-miR-3121-5p, hsa-miR-520a-3p, hsa-miR-4286, hsa-miR-8054, hsa-miR-7843-5p, hsa-miR-3175, hsa-miR-1267, hsa-miR-6887-5p, hsa-miR-3188, hsa-miR-3121-3p, hsa-miR-6882-3p, hsa-miR-9-3p, hsa-miR-206, hsa-miR-4691-3p, hsa-miR-548c-3p, hsa-miR-513c-3p, hsa-miR-4795-3p, hsa-miR-3130-5p, hsa-miR-216b-3p,
hsa-miR-4474-3p, hsa-miR-1226-3p, hsa-miR-1290, hsa-miR-150-3p, hsa-miR-548d-5p, hsa-miR-552-3p, hsa-miR-10b-3p, hsa-miR-548ap-5p, hsa-miR-3201, hsa-miR-6514-3p, hsa-miR-548bb-3p, hsa-miR-3679-3p, hsa-miR-548l, hsa-miR-2681-3p, hsa-miR-4307, hsa-miR-548x-3p, hsa-miR-1470, hsa-miR-487b-5p, hsa-miR-6857-3p, hsa-miR-4423-5p, hsa-miR-5195-3p, hsa-miR-193b-3p, hsa-miR-153-3p, hsa-miR-4703-5p, hsa-miR-670-3p,
hsa-miR-6870-3p, hsa-let-7a-2-3p, hsa-miR-5699-3p, hsa-miR-1286, hsa-miR-3908, hsa-miR-6836-5p, hsa-miR-6074, hsa-miR-6801-5p, hsa-miR-4686, hsa-miR-3144-3p, hsa-miR-548ar-3p, hsa-miR-297, hsa-miR-181a-2-3p, hsa-miR-580-5p, hsa-miR-4724-5p, hsa-miR-7110-3p, hsa-miR-6868-3p, hsa-miR-524-5p, hsa-miR-202-3p, hsa-miR-4757-5p, hsa-miR-6777-5p, hsa-miR-452-3p, hsa-miR-513a-5p, hsa-miR-3065-5p, hsa-miR-126-5p,
hsa-miR-675-3p, hsa-miR-4677-3p, hsa-miR-1289, hsa-miR-6889-5p, hsa-miR-8069, hsa-miR-3153, hsa-miR-3976, hsa-miR-602, hsa-miR-544a, hsa-miR-653-3p, hsa-miR-17-5p, hsa-miR-1206, hsa-miR-7112-5p, hsa-miR-96-3p, hsa-miR-8055, hsa-miR-4297, hsa-miR-6815-3p, hsa-miR-361-5p, hsa-miR-4790-3p, hsa-miR-142-3p, hsa-miR-4458, hsa-miR-6785-5p, hsa-miR-1251-5p, hsa-miR-3171, hsa-miR-6796-3p,
hsa-miR-16-5p, hsa-miR-374b-5p, hsa-miR-216a-5p, hsa-miR-1243, hsa-miR-6766-3p, hsa-miR-4722-5p, hsa-miR-6895-3p, hsa-miR-4481, hsa-miR-4759, hsa-miR-4739, hsa-miR-487b-3p, hsa-miR-3606-5p, hsa-miR-2116-3p, hsa-miR-1249-5p, hsa-miR-6758-3p, hsa-miR-3912-3p, hsa-miR-550a-3-5p, hsa-miR-4430, hsa-miR-7150, hsa-miR-337-3p, hsa-miR-6852-5p, hsa-miR-633, hsa-miR-6734-3p, hsa-let-7g-3p, hsa-miR-1343-5p,
hsa-miR-555, hsa-miR-769-5p, hsa-miR-551b-5p, hsa-miR-892a, hsa-miR-502-5p, hsa-miR-484, hsa-miR-6085, hsa-miR-4732-3p, hsa-miR-519b-3p, hsa-miR-6846-3p, hsa-miR-652-3p, hsa-miR-449c-5p, hsa-miR-6797-5p, hsa-miR-2115-5p, hsa-miR-126-3p, hsa-miR-25-5p, hsa-miR-224-3p, hsa-miR-582-3p, hsa-miR-576-5p, hsa-miR-556-3p, hsa-miR-6503-3p, hsa-miR-1275, hsa-miR-548m, hsa-miR-221-3p, hsa-miR-4433b-5p,
hsa-miR-3681-5p, hsa-miR-34c-5p, hsa-miR-4764-3p, hsa-miR-105-5p, hsa-miR-550b-2-5p, hsa-miR-6514-5p, hsa-miR-7974, hsa-miR-514b-5p, hsa-miR-34b-5p, hsa-miR-6779-5p, hsa-miR-3652, hsa-miR-19b-3p, hsa-miR-3116, hsa-miR-4309, hsa-miR-3937, hsa-miR-129-2-3p, hsa-miR-938, hsa-miR-518d-3p, hsa-miR-6787-5p, hsa-miR-21-5p, hsa-miR-26a-5p, hsa-miR-4303, hsa-miR-495-5p, hsa-miR-564, hsa-miR-1262,
hsa-miR-376c-5p, hsa-miR-4721, hsa-miR-3620-3p, hsa-miR-3622b-3p, hsa-miR-548av-5p, hsa-miR-3934-5p, hsa-miR-6852-3p, hsa-miR-4695-5p, hsa-miR-371a-5p, hsa-miR-548j-3p, hsa-miR-6864-3p, hsa-miR-1307-3p, hsa-miR-664a-3p, hsa-miR-619-3p, hsa-miR-4753-5p, hsa-miR-4662a-3p, hsa-miR-4456, hsa-miR-8071, hsa-miR-199a-3p, hsa-miR-18a-3p, hsa-miR-377-5p, hsa-miR-1322, hsa-miR-6855-3p, hsa-miR-3914, hsa-miR-6857-5p,
hsa-let-7i-5p, hsa-miR-4638-5p, hsa-miR-663a, hsa-miR-197-5p, hsa-miR-299-5p, hsa-miR-3192-3p, hsa-miR-4439, hsa-miR-4760-5p, hsa-miR-6131, hsa-miR-595, hsa-miR-3151-5p, hsa-let-7b-5p, hsa-miR-585-3p, hsa-miR-4435, hsa-miR-3163, hsa-miR-3925-5p, hsa-miR-4744, hsa-miR-21-3p, hsa-miR-302a-3p, hsa-miR-512-3p, hsa-miR-4725-5p, hsa-miR-4454, hsa-miR-4269, hsa-miR-6165, hsa-miR-6504-3p,
hsa-miR-3679-5p, hsa-miR-4484, hsa-miR-10a-5p, hsa-miR-3191-3p, hsa-miR-548t-3p, hsa-miR-152-3p, hsa-miR-6741-3p, hsa-miR-217-5p, hsa-miR-3140-3p, hsa-miR-6079, hsa-miR-548c-5p, hsa-miR-7844-5p, hsa-miR-6732-5p, hsa-miR-498-5p, hsa-miR-1913, hsa-miR-190a-3p, hsa-miR-7851-3p, hsa-miR-30d-5p, hsa-miR-3714, hsa-miR-203b-3p, hsa-miR-141-5p, hsa-miR-3176, hsa-miR-30d-3p, hsa-miR-1912-3p, hsa-miR-5094,
hsa-miR-4689, hsa-miR-19b-1-5p, hsa-miR-4640-5p, hsa-miR-5088-3p, hsa-miR-187-5p, hsa-miR-3681-3p, hsa-miR-4298, hsa-miR-6833-3p, hsa-miR-411-3p, hsa-miR-548aj-3p, hsa-miR-526b-3p, hsa-miR-6771-3p, hsa-miR-4680-5p, hsa-miR-2861, hsa-miR-3927-5p, hsa-miR-5589-3p, hsa-miR-429, hsa-miR-488-3p, hsa-miR-4255, hsa-miR-6822-5p, hsa-miR-3130-3p, hsa-miR-519e-5p, hsa-miR-423-5p, hsa-miR-367-3p, hsa-miR-1303,
hsa-miR-6844, hsa-miR-6842-3p, hsa-miR-3148, hsa-miR-4300, hsa-miR-193b-5p, hsa-miR-223-5p, hsa-miR-8070, hsa-miR-7108-5p, hsa-miR-574-3p, hsa-miR-3691-3p, hsa-miR-4516, hsa-miR-302d-5p, hsa-miR-4768-3p, hsa-miR-373-5p, hsa-miR-6893-5p, hsa-miR-581, hsa-miR-8062, hsa-miR-520f-3p, hsa-miR-1233-3p, hsa-miR-3664-3p, hsa-miR-561-3p, hsa-miR-29b-1-5p, hsa-miR-2110, hsa-miR-15b-3p, hsa-miR-194-5p,
hsa-miR-6848-5p, hsa-miR-6751-5p, hsa-miR-130a-3p, hsa-miR-371b-5p, hsa-miR-4488, hsa-miR-125b-1-3p, hsa-miR-1827, hsa-miR-3670, hsa-miR-148a-3p, hsa-miR-1304-3p, hsa-miR-6847-3p, hsa-miR-3688-5p, hsa-miR-199b-3p, hsa-miR-548g-3p, hsa-miR-181a-5p, hsa-miR-424-5p, hsa-miR-4639-3p, hsa-miR-330-3p, hsa-miR-4696, hsa-miR-127-5p, hsa-miR-4264, hsa-miR-8052, hsa-miR-218-1-3p, hsa-miR-4779, hsa-let-7a-5p,
hsa-miR-3928-3p, hsa-miR-6509-3p, hsa-miR-7854-3p, hsa-miR-520d-5p, hsa-miR-4423-3p, hsa-miR-6780a-5p, hsa-miR-4716-3p, hsa-miR-7157-3p, hsa-miR-1287-5p, hsa-miR-580-3p, hsa-miR-4731-5p, hsa-miR-6860, hsa-miR-6803-3p, hsa-miR-30e-5p, hsa-miR-3688-3p, hsa-miR-7-1-3p, hsa-miR-593-3p, hsa-miR-301b-5p, hsa-miR-512-5p, hsa-miR-4746-3p, hsa-miR-570-3p, hsa-miR-367-5p, hsa-miR-3187-5p, hsa-miR-134-5p, hsa-miR-143-3p
